microRNA: bmo-miR-7
Species: Bombyx mori
Database: miRecords validated targets

Validated targets (1):
- Fib-l (silk fibroin light chain): PMID 18977439
